Organism: Homo sapiens
Source: Enrichr library Orphanet Augmented 2021
Set type: genes associated with a disease
Resource: http://www.orphadata.org/

Genes (102):
- AIMP1 (aminoacyl tRNA synthetase complex interacting multifunctional protein 1)
- AK6 (adenylate kinase 6)
- ANAPC10 (anaphase promoting complex subunit 10)
- ATF1 (activating transcription factor 1)
- BRIX1 (biogenesis of ribosomes BRX1)
- C2orf76 (chromosome 2 open reading frame 76)
- C8orf76 (chromosome 8 open reading frame 76)
- CCDC59 (coiled-coil domain containing 59)
- CDK7 (cyclin dependent kinase 7)
- CENPL (centromere protein L)
- CENPQ (centromere protein Q)
- CENPW (centromere protein W)
- CEP20 (centrosomal protein 20)
- CHAC2 (ChaC glutathione specific gamma-glutamylcyclotransferase 2)
- CIAO2A (cytosolic iron-sulfur assembly component 2A)
- CKS2 (CDC28 protein kinase regulatory subunit 2)
- COMMD10 (COMM domain containing 10)
- COMMD8 (COMM domain containing 8)
- DBF4 (DBF4-CDC7 kinase regulatory subunit)
- DCAF13 (DDB1 and CUL4 associated factor 13)
- DPM1 (dolichyl-phosphate mannosyltransferase subunit 1, catalytic)
- EEF1E1 (eukaryotic translation elongation factor 1 epsilon 1)
- EIF2S1 (eukaryotic translation initiation factor 2 subunit alpha)
- ENY2 (ENY2 transcription and export complex 2 subunit)
- GPN3 (GPN-loop GTPase 3)
- GTF2F2 (general transcription factor IIF subunit 2)
- HAT1 (histone acetyltransferase 1)
- HAUS1 (HAUS augmin like complex subunit 1)
- IFT25 (intraflagellar transport 25)
- KATNA1 (katanin catalytic subunit A1)
- LRR1 (leucine rich repeat protein 1)
- LSM1 (LSM1 homolog, mRNA degradation associated)
- LSM3 (LSM3 homolog, U6 small nuclear RNA and mRNA degradation associated)
- LSM5 (LSM5 homolog, U6 small nuclear RNA and mRNA degradation associated)
- LSM6 (LSM6 homolog, U6 small nuclear RNA and mRNA degradation associated)
- MAGOHB (mago homolog B, exon junction complex subunit)
- MCTS1 (MCTS1 re-initiation and release factor)
- METTL18 (methyltransferase 18, RPL3 N3(tau)-histidine)
- METTL5 (methyltransferase 5, N6-adenosine)
- MIX23 (mitochondrial matrix import factor 23)
- MMADHC (metabolism of cobalamin associated D)
- MRPL1 (mitochondrial ribosomal protein L1)
- MRPL13 (mitochondrial ribosomal protein L13)
- MRPL22 (mitochondrial ribosomal protein L22)
- MRPL39 (mitochondrial ribosomal protein L39)
- MRPL47 (mitochondrial ribosomal protein L47)
- MRPS10 (mitochondrial ribosomal protein S10)
- MRPS18C (mitochondrial ribosomal protein S18C)
- NEDD1 (NEDD1 gamma-tubulin ring complex targeting factor)
- NIFK (nucleolar protein interacting with the FHA domain of MKI67)
- NIP7 (nucleolar pre-rRNA processing protein NIP7)
- NSMCE2 (NSE2 SUMO ligase component of SMC5/6 complex)
- NUDCD1 (NudC domain containing 1)
- NUP37 (nucleoporin 37)
- PAK1IP1 (PAK1 interacting protein 1)
- PARPBP (PARP1 binding protein)
- PDCD10 (programmed cell death 10)
- PFDN4 (prefoldin subunit 4)
- POLR2K (RNA polymerase II, I and III subunit K)
- PSMA2 (proteasome 20S subunit alpha 2)
- PSMA3 (proteasome 20S subunit alpha 3)
- PSMA4 (proteasome 20S subunit alpha 4)
- PSMA6 (proteasome 20S subunit alpha 6)
- RBIS (ribosomal biogenesis factor)
- RBM34 (RNA binding motif protein 34)
- RIOK2 (RIO kinase 2)
- RPA3 (replication protein A3)
- RPF1 (ribosome production factor 1 homolog)
- RPL26L1 (ribosomal protein L26 like 1)
- SAAL1 (serum amyloid A like 1)
- SARNP (SAP domain containing ribonucleoprotein)
- SETD9 (SET domain containing 9)
- SF3B6 (splicing factor 3b subunit 6)
- SFR1 (SWI5 dependent homologous recombination repair protein 1)
- SNRPB2 (small nuclear ribonucleoprotein polypeptide B2)
- SNRPE (small nuclear ribonucleoprotein polypeptide E)
- SNRPG (small nuclear ribonucleoprotein polypeptide G)
- SSBP1 (single stranded DNA binding protein 1)
- TAF9 (TATA-box binding protein associated factor 9)
- TATDN1 (TatD DNase domain containing 1)
- TEFM (transcription elongation factor, mitochondrial)
- TEX30 (testis expressed 30)
- TFB2M (transcription factor B2, mitochondrial)
- TGDS (TDP-glucose 4,6-dehydratase)
- THAP1 (THAP domain containing 1)
- THG1L (tRNA-histidine guanylyltransferase 1 like)
- TIPIN (TIMELESS interacting protein)
- TMA16 (translation machinery associated 16 homolog)
- TMEM126A (transmembrane protein 126A)
- TMEM126B (transmembrane protein 126B)
- TMEM267 (transmembrane protein 267)
- TMX1 (thioredoxin related transmembrane protein 1)
- TOMM5 (translocase of outer mitochondrial membrane 5)
- TPRKB (TP53RK binding protein)
- TRMT10A (tRNA methyltransferase 10A)
- TRMT10C (tRNA methyltransferase 10C, mitochondrial RNase P subunit)
- TXNDC9 (thioredoxin domain containing 9)
- UCHL3 (ubiquitin C-terminal hydrolase L3)
- VRK1 (VRK serine/threonine kinase 1)
- XRCC4 (X-ray repair cross complementing 4)
- YEATS4 (YEATS domain containing 4)
- ZCCHC10 (zinc finger CCHC-type containing 10)

Set: Microcephalic primordial dwarfism-insulin resistance syndrome ORPHA:436182
